# KCMF1 human tf ARCHS4 coexpression

Organism: Homo sapiens
Source: Enrichr library ARCHS4 TFs Coexp
Set type: genes whose expression correlates most with the named gene across public RNA-seq samples
Resource: http://amp.pharm.mssm.edu/archs4

Genes (299):
ACTA1, ACTN3, ADO, ADSS1, AGFG1, AHCTF1, AKT1S1, AKT2, ALPK3, AMPD1, ANKRD23, ANO6, ANP32A, AP3D1, APH1A, APOBEC2, ART1, ASB10, ASB2, ASXL2, ATF4, ATMIN, ATP2A1, ATP2A2, ATXN7L3,
B4GALT5, BEND4, BTBD1, BTBD6, C10orf71, CAB39, CACNA1S, CAPNS1, CARM1, CASQ1, CCNY, CCZ1, CDC16, CDC34, CDYL, CENPB, CHMP4B, CKM, CLK2, CNNM4, CNOT1, CNOT11, COX6A2, CSDE1, CTBP2,
CTDNEP1, CTDP1, CUL3, CYP2S1, DAZAP1, DCAF6, DESI2, DHRS7C, DLST, DNASE1L1, DUSP13B, DUSP29, DVL1, DYNLL2, ECPAS, EFR3A, EHBP1L1, ENO3, ESRRA, ETF1, F11R, FDPSP7, FHIP1A, FHL3, FITM1,
FLII, FOXO4, FXR1, FYCO1, FZD7, GATAD2A, GLYR1, GNB1, GPBP1L1, GSK3A, GSPT1, GTF2A1, HDGF, HECTD1, HJV, HNRNPA3, HNRNPAB, HNRNPUL2, HTR3C, ILRUN, IPO7, ITGB5, JADE1, JARID2, JPH2,
JPT2, JRKL, KBTBD13, KCNS3, KHDRBS1, KIAA2013, KIF13A, KIF1C, KLHL38, KPNA4, KPNB1, LAMP1, LARP1, LIN28A, LMOD2, LRPPRC, LRRC14B, LRRC20, LRRC59, LRRFIP1, MAFG, MANF, MAP2K1, MAP7D1, MAPKAP1,
MAPKAPK2, MB, MBD2, MED14, MEX3C, MFN2, MID1IP1, MIOS, MKNK2, MLEC, MTIF2, MTPN, MYADML2, MYBPC1, MYBPC2, MYF6, MYH2, MYLK2, MYOT, MYOZ1, N4BP1, NAA30, NAA50, NACC1, NCKAP1,
NFE2L1, NFE2L3, NMRK2, NOP9, NRAP, NT5C1A, NUCKS1, NUFIP2, OGDH, OTUD4, PABPC1, PABPC4, PACSIN3, PBX2, PCBP1, PDAP1, PEBP4, PERM1, PEX5, PGAM1P7, PGAM2, PHKA1, PI4K2A, PLPP7, PODXL,
POFUT1, POLR3G, POPDC3, PPDPFL, PPM1B, PPM1J, PPP1CC, PPP1R14B, PPP1R3B, PPP3R1, PPP4R2, PPTC7, PRDM4, PRKACA, PRKAG3, PTGES2, PTPN12, PYGM, RAC1, RAD23B, RALBP1, RBPMS2, RCC2, RCOR1, RHOQ,
RPL12, RPL3L, RPS2P35, RPSA, RRAS2, RRP36, RXRA, RYR1, SAV1, SENP3, SEPHS1, SETD3, SH3BP5L, SHISA4, SLC41A1, SLK, SLN, SMARCC1, SMCO1, SMO, SMTNL1, SMTNL2, SMURF1, SNX9, SPINDOC,
SRF, SRXN1, SSX6P, STAC3, STK40, STRN, SYNPO, SYPL2, SZRD1, TAF10, TCAP, TCEA3, TEAD4, TENT5B, THAP12, TLK2, TM9SF3, TMEM52, TMOD4, TNKS2, TNNC1, TNNC2, TNNI2, TNNT1, TNNT3,
TOMM70, TOP1, TP53INP1, TPM2, TRAF4, TRAF7, TRDN, TRIM49, TRIM54, TRIM71, TRIP10, TRIP12, UBA2, UBALD2, UBE2E1, UBE2Q1, UBE2R2, UBE2Z, UBE3C, UBFD1, UBQLN1, UBR5, UCP3, UPF1, USO1,
USP12, USP13, USP44, USP7, VAPB, VCL, VRTN, WDR1, WDR26, WDR82, WWP1, YBX1, YBX3, YKT6, YTHDF1, YWHAG, ZDHHC3, ZDHHC5, ZDHHC7, ZFAND3, ZFP91, ZNF787, ZNF853, ZNRF2
